GO term: mitotic metaphase chromosome alignment
Species: Aspergillus nidulans FGSC A4
Database: Gene Ontology annotations
Description: A chromosome localization process whereby chromosomes are positioned in a specific order and orientation at the metaphase plate (spindle equator), during mitotic chromosome segregation. This alignment ensures that each daughter cell will receive the correct number of chromosomes during cell division.
Identifier: GO:0007080
Parent terms: is a metaphase chromosome alignment; is a mitotic cell cycle process; part of mitotic sister chromatid segregation
Child terms with annotated genes: attachment of mitotic spindle microtubules to kinetochore (16); repair of mitotic kinetochore microtubule attachment defect (2); mitotic metaphase chromosome recapture (1)
Aspect: biological process
Evidence codes: IBA biological aspect of ancestor

Genes annotated directly (3):
- ANIA_06554 (histone H3 family protein): involved in, IBA
- ANIA_07578 (uncharacterized protein): involved in, IBA
- hhtA (histone H3): involved in, IBA

Further genes annotated to more specific terms (18):
ANIA_05115, ANIA_04961, ANIA_07048, ANIA_11344, klpA, ANIA_04265, ANIA_02686, ANIA_08719, nuf2, ANIA_00143, ndc80, alpA, ANIA_03710, ANIA_04804, cdcA, ANIA_00696, ANIA_04612, ANIA_05815
